creatine biosynthetic process
Homo sapiens, Gene Ontology annotations

The chemical reactions and pathways resulting in the formation of creatine, N-[amino(imino)methyl]-N-methylglycine. Creatine is formed by a process beginning with amidino group transfer from L-arginine to glycine to form guanidinoacetate, followed by methyl group transfer from S-adenosyl-L-methionine to guanidinoacetate; it is then is phosphorylated to form a pool that stores high energy phosphate for the replenishment of ATP during periods of high, or fluctuating energy demand. In animals, most creatine is transported to and used in muscle.

Identifier: GO:0006601
Synonyms: creatine anabolism; creatine biosynthesis; creatine formation; creatine synthesis
Parent terms: is a creatine metabolic process; is a modified amino acid biosynthetic process; is a monocarboxylic acid biosynthetic process
Aspect: biological process
Evidence codes: IBA biological aspect of ancestor; IDA direct assay; IEA electronic annotation; TAS traceable author statement

Genes annotated directly (2):
- GAMT (guanidinoacetate N-methyltransferase): involved in, IDA PMID:8651275; TAS PMID:9325156; IBA; IEA
- GATM (glycine amidinotransferase): acts upstream of or within, IDA PMID:9218780 | involved in, IBA; IEA
